amb2 Integrin signaling
Rattus norvegicus, NCI-Nature Pathway Interaction Database, Enrichment Map gene sets

Note: members projected from human orthologs

Genes (28):
- Mst1r (macrophage stimulating 1 receptor)
- Itgb2 (integrin subunit beta 2)
- Hck (HCK proto-oncogene, Src family tyrosine kinase)
- Rhoa (ras homolog family member A)
- Plat (plasminogen activator, tissue type)
- Nfkb1 (nuclear factor kappa B subunit 1)
- Jam2 (junctional adhesion molecule 2)
- Lrp1 (LDL receptor related protein 1)
- Tnf (tumor necrosis factor)
- Mst1 (macrophage stimulating 1)
- Selp (selectin P)
- Mmp9 (matrix metallopeptidase 9)
- Icam1 (intercellular adhesion molecule 1)
- Selplg (selectin P ligand)
- Apob (apolipoprotein B)
- Rap1a (RAP1A, member of RAS oncogene family)
- Thy1 (Thy-1 cell surface antigen)
- Plg (plasminogen)
- Myh2 (myosin heavy chain 2)
- Mmp2 (matrix metallopeptidase 2)
- Rap1b (RAP1B, member of RAS oncogene family)
- Itgam (integrin subunit alpha M)
- Tln1 (talin 1)
- Plau (plasminogen activator, urokinase)
- Il6 (interleukin 6)
- Ccn2 (cellular communication network factor 2)
- Ager (advanced glycosylation end product-specific receptor)
- Jam3 (junctional adhesion molecule 3)
